microRNA set: protein folding chaperone
Species: Homo sapiens
Database: miEAA, miRPathDB GO Molecular function mature

microRNAs (1):
hsa-miR-34a-5p
